U2-type post-spliceosomal complex
Mus musculus, Gene Ontology annotations

A spliceosomal complex that is formed following the second splicing event and contains the spliced product, the excised intron, and three snRNPs, U5, U2 and U6.

Identifier: GO:0071021
Synonyms: major post-spliceosomal complex
Parent terms: is a U2-type spliceosomal complex; is a post-spliceosomal complex
Aspect: cellular component
Evidence codes: IBA biological aspect of ancestor

Genes annotated directly (1):
- Prpf18 (pre-mRNA processing factor 18): part of, IBA
